Organism: Homo sapiens
Source: Rat Genome Database disease ontology annotations
Evidence codes: EXP inferred from experiment; IAGP association of genotype and phenotype

Genes annotated directly (15):
- AGRN (agrin): EXP from CTD; IAGP from ClinVar; IAGP from ClinVar PMID:24951643; 1 more
- CHAT (choline O-acetyltransferase): IAGP from ClinVar PMID:12548525; IAGP from ClinVar PMID:19520274; IAGP from ClinVar PMID:21786365; 2 more
- CHRNA1 (cholinergic receptor nicotinic alpha 1 subunit): IAGP from ClinVar; IAGP from ClinVar PMID:24033266; IAGP from ClinVar PMID:25741868; 1 more
- CHRND (cholinergic receptor nicotinic delta subunit): EXP from CTD; IAGP from ClinVar; IAGP from ClinVar PMID:25182519; 2 more
- CHRNE (cholinergic receptor nicotinic epsilon subunit): IAGP from ClinVar; IAGP from ClinVar PMID:10496269; IAGP from ClinVar PMID:10962020; 12 more
- CHRNG (cholinergic receptor nicotinic gamma subunit): EXP from CTD PMID:16826520
- COLQ (collagen like tail subunit of asymmetric acetylcholinesterase): IAGP from ClinVar; IAGP from ClinVar PMID:10441569; IAGP from ClinVar PMID:10665486; 5 more
- DOK7 (docking protein 7): IAGP from ClinVar; IAGP from ClinVar PMID:16794080; IAGP from ClinVar PMID:16917026; 8 more
- GFPT1 (glutamine--fructose-6-phosphate transaminase 1): EXP from CTD PMID:29905857; IAGP from ClinVar; IAGP from ClinVar PMID:21310273
- GH-LCR: IAGP from ClinVar
- LAMA5 (laminin subunit alpha 5): IAGP from ClinVar PMID:28492532
- MYO9A (myosin IXA): IAGP from ClinVar PMID:25741868
- RAPSN (receptor associated protein of the synapse): IAGP from ClinVar; IAGP from ClinVar PMID:11791205; IAGP from ClinVar PMID:12651869; 15 more
- SCN4A (sodium voltage-gated channel alpha subunit 4): EXP from CTD PMID:12766226
- SYT2 (synaptotagmin 2): EXP from CTD; IAGP from ClinVar

Genes annotated directly: EXP from CTD (10):
COL13A1, SNAP25, LRP4, DPAGT1, SLC5A7, PREPL, ALG2, ALG14, CHRNB1, SLC18A3

Further genes annotated to more specific terms (11):
ASL CAST CNTN1 GYS1 HACL1 MUSK RAD52 RANBP2 SLC22A5 SLC25A1 VAMP1

Disease: congenital myasthenic syndrome
A neuromuscular junction disease that is characterized by weakness and easy fatiguability resulting from a genetic defect at the junction where the nerve stimulates muscle activity that result in muscle weakness and may affect nerve cells (presynaptic), muscle cells (postsynaptic) or the space between nerve and muscle cells (synaptic).
Identifier: DOID:3635
Synonyms: congenital myasthenia; congenital myasthenia gravi; congenital myasthenia gravis; congenital myasthenic syndrome, dominant/recessive; congenital myasthenic syndromes; congenital slow-channel myasthenic syndrome
Parent terms: is a physical disorder; is a neuromuscular junction disease
Child terms with annotated genes: Compton-North congenital myopathy (1); congenital myasthenic syndrome 22 (1); congenital myasthenic syndrome 8 (1); congenital myasthenic syndrome 15 (1); congenital myasthenic syndrome 7 (1); congenital myasthenic syndrome 12 (1); congenital myasthenic syndrome 20 (2); congenital myasthenic syndrome 1A (2); congenital myasthenic syndrome 3C (1); congenital myasthenic syndrome 3B (1); congenital myasthenic syndrome 3A (1); congenital myasthenic syndrome 5 (2); congenital myasthenic syndrome 10 (2); congenital myasthenic syndrome 14 (1); congenital myasthenic syndrome 9 (1); congenital myasthenic syndrome 6 (1); congenital myasthenic syndrome 21 (1); congenital myasthenic syndrome 19 (2); congenital myasthenic syndrome 17 (1); congenital myasthenic syndrome 11 (1); congenital myasthenic syndrome 13 (2); congenital myasthenic syndrome 2C (1); congenital myasthenic syndrome 2A (2); congenital myasthenic syndrome 16 (2); developmental and epileptic encephalopathy 117 (1); Presynaptic Congenital Myasthenic Syndrome 7B, Autosomal Recessive (1); Congenital Myasthenic Syndrome 25 (1); Congenital Myasthenic Syndrome, Fast-Channel (3); Congenital Myasthenic Syndrome, with Facial Dysmorphism, associated with Acetylcholine Receptor Deficiency (4); congenital myasthenic syndrome 4 (6); Congenital Myasthenic Syndrome 23 (1); Congenital Myasthenic Syndrome 24 (1)
